Organism: Homo sapiens
Source: MSigDB 2026.2.Hs, GO biological process

Members (121):
- ADIPOQ (adiponectin, C1Q and collagen domain containing)
- AHDC1 (AT-hook DNA binding motif containing 1)
- APELA (apelin receptor early endogenous ligand)
- APOA1 (apolipoprotein A1)
- ATOH8 (atonal bHLH transcription factor 8)
- BMP4 (bone morphogenetic protein 4)
- BMPR2 (bone morphogenetic protein receptor type 2)
- BRD3 (bromodomain containing 3)
- CDC73 (cell division cycle 73)
- CER1 (cerberus 1, DAN family BMP antagonist)
- COL11A1 (collagen type XI alpha 1 chain)
- COL12A1 (collagen type XII alpha 1 chain)
- COL4A2 (collagen type IV alpha 2 chain)
- COL5A1 (collagen type V alpha 1 chain)
- COL5A2 (collagen type V alpha 2 chain)
- COL6A1 (collagen type VI alpha 1 chain)
- COL7A1 (collagen type VII alpha 1 chain)
- COL8A1 (collagen type VIII alpha 1 chain)
- CRB2 (crumbs cell polarity complex component 2)
- CTR9 (CTR9 component of Paf1/RNA polymerase II complex)
- DKK1 (dickkopf Wnt signaling pathway inhibitor 1)
- DUSP1 (dual specificity phosphatase 1)
- DUSP2 (dual specificity phosphatase 2)
- DUSP4 (dual specificity phosphatase 4)
- DUSP5 (dual specificity phosphatase 5)
- EOMES (eomesodermin)
- EYA2 (EYA transcriptional coactivator and phosphatase 2)
- FGF8 (fibroblast growth factor 8)
- FGFR2 (fibroblast growth factor receptor 2)
- FN1 (fibronectin 1)
- FOXA2 (forkhead box A2)
- FOXC1 (forkhead box C1)
- FZD7 (frizzled class receptor 7)
- GJA1 (gap junction protein alpha 1)
- GPC3 (glypican 3)
- GSC (goosecoid homeobox)
- GSC-DT (GSC divergent transcript)
- HMGA2 (high mobility group AT-hook 2)
- HOXA11 (homeobox A11)
- IL10 (interleukin 10)
- IL1RN (interleukin 1 receptor antagonist)
- INHBA (inhibin subunit beta A)
- ITGA2 (integrin subunit alpha 2)
- ITGA3 (integrin subunit alpha 3)
- ITGA4 (integrin subunit alpha 4)
- ITGA5 (integrin subunit alpha 5)
- ITGA7 (integrin subunit alpha 7)
- ITGA8 (integrin subunit alpha 8)
- ITGAV (integrin subunit alpha V)
- ITGB1 (integrin subunit beta 1)
- ITGB2 (integrin subunit beta 2)
- ITGB3 (integrin subunit beta 3)
- ITGB4 (integrin subunit beta 4)
- ITGB5 (integrin subunit beta 5)
- KDM6B (lysine demethylase 6B)
- KIF16B (kinesin family member 16B)
- KLF4 (KLF transcription factor 4)
- LAMA3 (laminin subunit alpha 3)
- LAMB1 (laminin subunit beta 1)
- LAMB3 (laminin subunit beta 3)
- LBX2 (ladybird homeobox 2)
- LEO1 (LEO1 component of Paf1/RNA polymerase II complex)
- LHX1 (LIM homeobox 1)
- LMBRD1 (LMBR1 domain containing 1)
- MACROH2A1 (macroH2A.1 histone)
- MAP2K5 (mitogen-activated protein kinase kinase 5)
- MAPK7 (mitogen-activated protein kinase 7)
- MEGF8 (multiple EGF like domains 8)
- MESP1 (mesoderm posterior bHLH transcription factor 1)
- MESP2 (mesoderm posterior bHLH transcription factor 2)
- MIR1-1 (microRNA 1-1)
- MIR145 (microRNA 145)
- MIR150 (microRNA 150)
- MIR200C (microRNA 200c)
- MIR221 (microRNA 221)
- MIXL1 (Mix paired-like homeobox)
- MKKS (MKKS centrosomal shuttling protein)
- MMP14 (matrix metallopeptidase 14)
- MMP15 (matrix metallopeptidase 15)
- MMP2 (matrix metallopeptidase 2)
- MMP8 (matrix metallopeptidase 8)
- MMP9 (matrix metallopeptidase 9)
- MSGN1 (mesogenin 1)
- MYADM (myeloid associated differentiation marker)
- NANOG (Nanog homeobox)
- NAT8B (N-acetyltransferase 8B (putative, gene/pseudogene))
- NODAL (nodal growth differentiation factor)
- NPHP3 (nephrocystin 3)
- NR4A3 (nuclear receptor subfamily 4 group A member 3)
- OSR1 (odd-skipped related transcription factor 1)
- OTX2 (orthodenticle homeobox 2)
- PAF1 (PAF1 component of Paf1/RNA polymerase II complex)
- PAX2 (paired box 2)
- POGLUT1 (protein O-glucosyltransferase 1)
- POU5F1 (POU class 5 homeobox 1)
- PRICKLE1 (prickle planar cell polarity protein 1)
- RACK1 (receptor for activated C kinase 1)
- RTF1 (RTF1 homolog, Paf1/RNA polymerase II complex component)
- SCX (scleraxis bHLH transcription factor)
- SETD2 (SET domain containing 2, histone lysine methyltransferase)
- SIX2 (SIX homeobox 2)
- SMAD2 (SMAD family member 2)
- SNAI1 (snail family transcriptional repressor 1)
- SOX17 (SRY-box transcription factor 17)
- SOX2 (SRY-box transcription factor 2)
- SOX7 (SRY-box transcription factor 7)
- TAF10 (TATA-box binding protein associated factor 10)
- TASOR (transcription activation suppressor)
- TBX19 (T-box transcription factor 19)
- TBX20 (T-box transcription factor 20)
- TBXT (T-box transcription factor T)
- TENM4 (teneurin transmembrane protein 4)
- TRIM15 (tripartite motif containing 15)
- UGDH (UDP-glucose 6-dehydrogenase)
- VTN (vitronectin)
- WLS (Wnt ligand secretion mediator)
- WNK1 (WNK lysine deficient protein kinase 1)
- WNT3A (Wnt family member 3A)
- WNT5B (Wnt family member 5B)
- WNT8B (Wnt family member 8B)
- ZIC3 (Zic family zinc finger 3)

Set: GOBP_GASTRULATION
gastrulation
Exact source: GO:0007369
